GO term: chaperonin-containing T-complex
Species: Dictyostelium discoideum
Database: Gene Ontology annotations
Description: A multisubunit ring-shaped complex that mediates protein folding in the cytosol without a cofactor.
Identifier: GO:0005832
Synonyms: CCT particle; TriC
Parent terms: is a protein folding chaperone complex; part of cytosol
Aspect: cellular component
Evidence codes: IBA biological aspect of ancestor; IEA electronic annotation; ISS sequence or structural similarity

Genes annotated directly (3):
- cct2 (chaperonin containing TCP1 beta subunit): part of, IEA; ISS; IBA
- cct3 (chaperonin containing TCP1 gamma subunit): part of, ISS; IBA; IEA
- cct7 (chaperonin containing TCP1 eta subunit): part of, ISS; IBA; IEA

Genes annotated directly: part of, IBA (8):
DDB_G0268902, DDB_G0269736, DDB_G0271296, DDB_G0275109, DDB_G0275595, DDB_G0280227, DDB_G0281527, DDB_G0284247

Genes annotated directly: part of, ISS; IBA (5):
cct4 cct5 cct6 cct8 tcp1
